GO term: acylglycerol kinase activity
Species: Mus musculus
Database: Gene Ontology annotations
Description: Catalysis of the reaction: ATP + acylglycerol = ADP + acyl-sn-glycerol 3-phosphate.
Identifier: GO:0047620
Parent terms: is a kinase activity; is a phosphotransferase activity, alcohol group as acceptor
Aspect: molecular function
Evidence codes: IBA biological aspect of ancestor; IDA direct assay; IEA electronic annotation; ISO sequence orthology

Genes annotated directly (2):
- Agk (acylglycerol kinase): enables, IDA PMID:15252046; IEA; IBA; ISO
- Dgka (diacylglycerol kinase, alpha): enables, IEA
